# increased dendritic cell number

Organism: Mus musculus
Source: Mouse Genome Informatics, Mammalian Phenotype annotations of single-gene genotypes

greater number of a cells of hematopoietic origin, typically resident in particular tissues, specialized in the uptake, processing, and transport of antigens to lymph nodes for the purpose of stimulating an immune response via T cell activation

Genes whose perturbation gives this phenotype (37):
- Abcg1 (ATP binding cassette subfamily G member 1): Abcg1<tm1Dgen>/Abcg1<tm1Dgen> PMID:18322240
- Ada (adenosine deaminase): Ada<tm1Mw>/Ada<tm1Mw> PMID:18559975
- Aire (autoimmune regulator): Aire<tm1.1(cre)Ghr>/Aire<tm1.1(cre)Ghr> PMID:21300913
- Ccr2 (C-C motif chemokine receptor 2): Ccr2<tm1.1Dnc>/Ccr2<tm1.1Dnc> PMID:23168837
- Clec4a2 (C-type lectin domain family 4, member a2): Clec4a2<tm1Yiw>/Clec4a2<tm1Yiw> PMID:18204462
- Cx3cr1 (C-X3-C motif chemokine receptor 1): Cx3cr1<tm1Litt>/Cx3cr1<tm1Litt> PMID:23334413
- Cyp19a1 (cytochrome P450, family 19, subfamily a, polypeptide 1): Cyp19a1<tm1Sih>/Cyp19a1<tm1Sih> PMID:25447050
- Dph6 (diphthamine biosynthesis 6): Dph6<tm1a(KOMP)Wtsi>/Dph6<tm1a(KOMP)Wtsi>
- Fgl2 (fibrinogen-like protein 2): Fgl2<tm1Pam>/Fgl2<tm1Pam> PMID:18097026
- Foxp3 (forkhead box P3): Foxp3<tm3(HBEGF/GFP)Ayr>/Foxp3<tm3(HBEGF/GFP)Ayr> PMID:17136045
- Gpa33 (glycoprotein A33 transmembrane): Gpa33<tm1Jkhh>/Gpa33<tm1Jkhh> PMID:26035389
- Ifih1 (interferon induced with helicase C domain 1): Ifih1<Rgsc422>/Ifih1<+> PMID:24530055
- Il18 (interleukin 18): Il18<tm1Khe>/Il18<tm1Khe> PMID:18573894
- Inpp5d (inositol polyphosphate-5-phosphatase D): Inpp5d<tm1.1Wgk>/Inpp5d<tm1.1Wgk> PMID:15585856
- Itgb2 (integrin beta 2): Itgb2<tm1.1Arte>/Itgb2<tm1.1Arte> PMID:23823319; Itgb2<m3Btlr>/Itgb2<m3Btlr>
- Lair1 (leukocyte-associated Ig-like receptor 1): Lair1<tm1.1Jco>/Lair1<tm1.1Jco> PMID:22156345
- Lyn (Lyn proto-oncogene, Src family tyrosine kinase): Lyn<M3Btlr>/Lyn<M3Btlr>; Lyn<M3Btlr>/Lyn<+>
- Mavs (mitochondrial antiviral signaling protein): Mavs<tm1Aki>/Mavs<tm1Aki> PMID:20140199
- Mir142hg (Mir142 host gene (non-protein coding)): Mir142hg<Gt(IST11580H2)Tigm>/Mir142hg<Gt(IST11580H2)Tigm> PMID:24352241
- Myd88 (myeloid differentiation primary response gene 88): Myd88<tm1Aki>/Myd88<tm1Aki> PMID:17135446
- Nlrp1a (NLR family, pyrin domain containing 1A): Nlrp1a<m2Btlr>/Nlrp1a<m2Btlr>
- Pclaf (PCNA clamp associated factor): Pclaf<tm1a(EUCOMM)Wtsi>/Pclaf<tm1a(EUCOMM)Wtsi>
- Pla2g2d (phospholipase A2, group IID): Pla2g2d<tm1.1Mhg>/Pla2g2d<tm1.1Mhg> PMID:23690440
- Plet1 (placenta expressed transcript 1): Plet1<tm1Cupe>/Plet1<tm1Cupe> PMID:30537036
- Ptpn22 (protein tyrosine phosphatase, non-receptor type 22 (lymphoid)): Ptpn22<tm1.1Kas>/Ptpn22<tm1.1Kas> PMID:21841778
- Ptpn6 (protein tyrosine phosphatase, non-receptor type 6): Ptpn6<m3Btlr>/Ptpn6<m3Btlr>; Ptpn6<m3Btlr>/Ptpn6<+>
- Ptprc (protein tyrosine phosphatase receptor type C): Ptprc<m2Btlr>/Ptprc<m2Btlr>
- Runx3 (runt related transcription factor 3): Runx3<tm1Yg>/Runx3<tm1Yg> PMID:14765120
- Stk4 (serine/threonine kinase 4): Stk4<m2Btlr>/Stk4<m2Btlr>; Stk4<m4Btlr>/Stk4<m4Btlr>
- Tnf (tumor necrosis factor): Tnf<tm2Gkl>/Tnf<+> PMID:23977107
- Tnip1 (TNFAIP3 interacting protein 1): Tnip1<m1Btlr>/Tnip1<m1Btlr>
- Traf3ip2 (TRAF3 interacting protein 2): Traf3ip2<tm1.1Lix>/Traf3ip2<tm1.1Lix> PMID:15485634
- Tyrobp (TYRO protein tyrosine kinase binding protein): Tyrobp<tm1.1Viv>/Tyrobp<tm1.1Viv> PMID:11021533; Tyrobp<tm1Lll>/Tyrobp<tm1Lll> PMID:11021532
- Wbp1l (WW domain binding protein 1 like): Wbp1l<tm2a(EUCOMM)Hmgu>/Wbp1l<tm2a(EUCOMM)Hmgu> PMID:31845480
- Xcl1 (chemokine (C motif) ligand 1): Xcl1<tm1.1Dnax>/Xcl1<tm1.1Dnax> PMID:21300913
- Xrcc5 (X-ray repair complementing 5): Xrcc5<m1Btlr>/Xrcc5<m1Btlr>
- Zbtb46 (zinc finger and BTB domain containing 46): Zbtb46<tm2.1Mnz>/Zbtb46<tm2.1Mnz> PMID:22851594

Further genes annotated to more specific terms (24):
Arhgef1, Arpc1b, Bach2, Bcl3, Cxcr2, Duoxa2, Ighg2c, Il10, Il36g, Itgam, Itgax, Jak3, Klra17, Lgr5, Mfap2, Nfkb2, Pld4, Prkdc, Sik3, Slamf9, Stard7, Ticam1, Tmprss6, Trappc9

Identifier: MP:0008126
Parent terms: is a abnormal dendritic cell number; is a increased hematopoietic cell number
Child terms with annotated genes: increased myeloid dendritic cell number (3); increased plasmacytoid dendritic cell number (14); increased CD11b-high dendritic cell number (6); increased CD11b-low dendritic cell number (3); increased CD103-positive CD11b-low dendritic cell number (4)
